Compounds and their targets, Probes & Drugs
Organism: Homo sapiens
Each line gives the genes, then the name.

NAMPT (biochemical pActivity 8.14; cellular pActivity 8.14) -> PD215608
NAMPT (biochemical pActivity 8.22; cellular pActivity 7.67) -> PD085226
NAMPT (biochemical pActivity 8.25); CYP3A4 (biochemical pActivity 4.8); CYP2C9 (biochemical pActivity 5.08) -> PD134322
NAMPT (biochemical pActivity 8.3) -> PD084631
NAMPT (biochemical pActivity 8.36); CYP3A4 (biochemical pActivity 6.4); CYP2C9 (biochemical pActivity 6.24) -> PD083394
NAMPT (biochemical pActivity 8.37) -> PD128454
NAMPT (biochemical pActivity 8.4) -> PD082037
NAMPT (biochemical pActivity 8.4) -> PD082151
NAMPT (biochemical pActivity 8.4); CYP2C9 (biochemical pActivity 6.12) -> PD083808
NAMPT (biochemical pActivity 8.5) -> Nampt-IN-1
NAMPT (biochemical pActivity 8.51; cellular pActivity 7.88); VHL (cellular pActivity 7.26) -> PD215606
NAMPT (biochemical pActivity 8.52) -> GPP 78
NAMPT (biochemical pActivity 8.52; cellular pActivity 7.52) -> PD084065
NAMPT (biochemical pActivity 8.67; cellular pActivity 8.09); VHL (cellular pActivity 7.5) -> PD215604
NAMPT (biochemical pActivity 8.81; cellular pActivity 8.82) -> PD215596
NAMPT (biochemical pActivity 8.8; cellular pActivity 8.02); VHL (cellular pActivity 7.25) -> PD215602
NAMPT (biochemical pActivity 9.51) -> CB 300919
NAMPT (cellular pActivity 4.89) -> PD242726
NAMPT (cellular pActivity 6.0) -> PD242666
NAMPT (cellular pActivity 6.53); VHL (cellular pActivity 6.53) -> PD215600
NAMPT (cellular pActivity 6.72); VHL (cellular pActivity 6.72) -> PD215598
NAMPT (cellular pActivity 6.95); VHL (cellular pActivity 6.95) -> PD215610
NAMPT (cellular pActivity 8.02); VHL (cellular pActivity 9.2) -> PD215308
NAMPT (cellular pActivity 8.23) -> PD216308
NAMPT (cellular pActivity 8.84) -> PD216301
NAMPT (degrader) -> SIAIS630121
NAMPT (inhibitor; drug target) -> TEGLARINAD
NANA (biochemical pActivity 4.54) -> Verrucosin
NANA (biochemical pActivity 4.7) -> Myrislignan
NANA (substrate; covalent) -> ACENEURAMIC ACID
NANH (biochemical pActivity 4.11) -> ERYTHRIBYSSIN M
NANH (biochemical pActivity 4.33) -> ERYTHRIBYSSIN D
NANH (biochemical pActivity 4.41) -> LINOCINAMARIN
NANH (biochemical pActivity 4.57) -> ERYTHRIBYSSIN L
NANH (biochemical pActivity 4.68); PTPN1 (biochemical pActivity 5.12) -> NEORAUTENOL
NANH (biochemical pActivity 4.68); RELA (biochemical pActivity 4.95); NUDT1 (cellular pActivity 4.7) -> PD125187
NANH (biochemical pActivity 4.7) -> ERYSUBIN D
NANH (biochemical pActivity 4.89) -> PHASEOLIN
NANH (biochemical pActivity 4.93) -> MANGOSTANOL
NANH (biochemical pActivity 5.21) -> RHODIOLININ
